# PMC4608010-srep15184-s3.xls-Yes infvsNon-PROBE YES1

Organism: Homo sapiens
Source: Enrichr library Rummagene kinases
Set type: gene sets mined from supplementary tables of open-access papers
Resource: https://rummagene.com/

Genes (92):
RRAGD ABL1 NPC1 ZMYND12 IGF2R G0S2 NPAS2 FGF13 GSAP ECPAS FHL1 CSTA CDC42EP3 PTN PANK4 CILK1 OGFOD3 CA12 FAM20C HADH PELI2 MYO10 GAA DNAJC12 SQSTM1
KHDRBS3 RABEP1 MMP10 LIPA LZTFL1 TRPV2 SSBP2 EFEMP1 ST3GAL6 FN1 QSER1 RCAN2 TFPI2 SYNJ2 LARP4B TRERF1 OSMR ID4 MYO6 LMCD1 ANKRD6 BCKDHB CHST11 AP1G1 STXBP6
AGR2 VWA8 AMFR TNC ATMIN DST LGMN LDB2 LOX MECOM FOXG1 ATP8A1 FUCA1 PDE10A ERBB2 MPZL2 TOX2 TSPAN13 LNX1 ADGRG6 SENP6 AGPAT4 SMARCA1 ADGRG1 VAMP4
SHROOM2 KLF7 SLC16A5 KLF3 ITM2A MTUS1 LIMCH1 LARP6 NRP1 TGFBI ZCCHC8 RUNX2 LRRC23 EMP1 MPP4 DNAJB4 IL7R

Study: PMC4608010
